Organism: Homo sapiens
Source: Enrichr library Virus-Host PPI P-HIPSTer 2020
Set type: human proteins that interact, or are predicted to interact, with a virus or viral protein
Resource: http://phipster.org/

Genes (31):
SUMO1 STAT3 EZR SUMO2 HNRNPK YWHAG BRCA1 YWHAZ MSN VCAM1 FN1 YWHAE RAD23B YWHAB SRC YWHAH UBC ITGA4 PCBP1 SFN VARS1 PCBP2 ELAVL1 DPPA5 STAT1
GRB2 ESR1 SQSTM1 EGFR UBD YWHAQ

Gene set: Human papillomavirus 134 E7 (gene: E7)
